# BRCA1-C complex

Organism: Rattus norvegicus
Source: Gene Ontology annotations
Aspect: cellular component
Evidence codes: IBA biological aspect of ancestor; ISO sequence orthology

A protein complex that contains the BRCA1-BARD1 heterodimer, CtIP and Mre11/Rad50/NBS1 (M/R/N) complex, and binds to DNA at DNA damage sites. BRCA1-C binding ta damaged DNA is required for DNA damage-induced Chk1 phosphorylation and the G2/M transition checkpoint.

Genes annotated directly (2):
- Brca1 (BRCA1, DNA repair associated): part of, IBA; ISO
- Bard1 (BRCA1 associated RING domain 1): part of, IBA; ISO

Genes annotated directly: part of, ISO (4):
- Rbbp8 (RB binding protein 8, endonuclease)
- Rad50 (RAD50 double strand break repair protein)
- Mre11 (MRE11 double strand break repair nuclease)
- Nbn (nibrin)

Identifier: GO:0070533
Parent terms: is a nuclear protein-containing complex
